Organism: Homo sapiens
Source: ChEA3 tissue library, innate immunity
Content: genes co-expressed with the factor in samples of this tissue

Co-expressed genes (300):
ZNF350, MCM9, ZNF836, ZNF430, TRIM4, BLTP3B, ZNF649, ZNF577, ZNF230, ZNF225, MORC3, MED17, PLEKHA3P1, TESK2, LINS1, CRTC3, SERAC1, GP2, ZNF143, AC093642.5, AKAP10, GS1-124K5.12, AC074141.1, NPC1L1, SAR1B,
ZNF141, ZNF765, PIAS1, TMEM260, SLC6A20, NUDT13, ZNF155, POLK, RSRP1, ZNF100, TOPORS, DHX8, NBPF19, ZNF800, RP11-848G14.2, RP11-15G8.1, SLC33A1, SLC51A, ABHD18, TMC2, RMP64, TBC1D23, TAS2R4, CPB1, MYNN,
KCNJ16, RNF111, RP13-210D15.8, ZNF662, KIN, SNX29, PAPOLG, CCDC144CP, YWHAQP6, ZNF137P, ZNF761, RP11-597D13.7, CWF19L1, QNG1, ZNF969P, CCDC126, ASB7, VTI1A, CCT6A3P, NUGGC, AC084219.2, SCGB2B2, AP4S1, RAF1, PDXDC2P,
ANKRD62, SPTY2D1, ODAPH, RP11-927P21.5, TEX35, EFCAB5, ELF1, MYO18A, CELA2A, LYSMD3, PTPRC, WDR20, ZFP3, FGFR1OP2, SEC24B, AFTPH, ZNF486, SNX29P2, AC066615.1, BARX2, RP11-382D8.5, ITSN2, TEFM, RGL4, RP1-168P16.3,
RP5-1000K24.2, SIM2, ZSCAN20, ANKRD49, HBP1, ZNF585A, LMNTD1, TRIM38, ZNF468, DHFR2, ZNF75D, MS4A10, CYP4F8, ZNF813, IMPG2, YAF2, RP11-252A24.2, WAC, PIGH, CNN2P9, AC019109.1, ZNF490, CYP17A1, ELMOD3, ZNF426,
ATF6, RP11-529F4.1, UEVLD, RP5-1198O20.5, MRLN, CEP76, SSH1, CYP8B1, CASP16P, RP11-271K11.5, RP11-611O2.3, COMMD8, NCOA3, ZCWPW2, RP11-597G23.1, RC3H1, WAPL, RPL32P3, UGT2B11, TCEANC, FADS6, FRG1BP, POU5F2, ZNF182, HTR3B,
SMG1P2, ZNF701, ZNF879, GJD4, PDE12, SIGLEC8, ZNF567, RP11-286N22.8, RPL23AP87, RP11-169L17.3, RP11-124D2.7, HYAL4, INTS4, ORC2, VSIG1, ZNF808, AC007283.4, ZNF746, KCTD18, ZMYM6, RRN3P1, FAM106A, CTD-2245F17.3, SDHAP1, PGBD2,
TERB1, RP11-162A12.3, ASPA, CYP2B6, MYCBPAP, MRRF, CCT6A2P, ZNF845, MTERF3, SGK3, APLF, HRG, AC010886.2, BECN1, AC006026.1, MTO1, RP11-460N20.4, RP1-217P22.2, HNRNPMP1, ZNF736, MIA2, BANF1P2, SYT12, C9orf72, ZNF224,
RAD9B, MAP3K15, CRIPTO3, ABHD1, SP3, ZNF93, ZNF77, RBPJP7, CHUK, RNFT1, BNIPL, RPL23AP71, RP3-418A9.3, TMC3, CHURC1, CTD-2206N4.4, RNPC3, SLC22A9, KCTD6, CLPS, ZNF429, GCNT7, OTOG, BCAS3, PRPH2,
AP006285.1, AP006285.2, ZNF284, DUX4L32, SPRTN, ASB8, ADGRD2, NEK7, MBNL1, SPATA6L, CHM, BLOC1S5, RBM46, USP37, SLC14A2, RP11-566K19.12, MED21, RPL23AP51, IGLV1-62, TIMM23B, RP1-102G20.4, SLC30A2, CIR1P3, RBPJP5, RP11-460G11.2,
MIER1, FTLP6, OR8G1, WDSUB1, SEPTIN7P4, PDE6A, THAP9, UGT2B10, DEPDC5, ZNF274, RP5-1063M23.3, CTA-292E10.7, KRT43P, CDC14A, RPL30P13, RP11-402G3.6, OR52V1P, RPL21P135, SLC2A7, KDM5A, PNLIPRP1, OR4D1, VSIG10, RP11-320J16.1, PLPBP,
LRRC34P2, AC005189.6, FGF22, NRBF2, TXK, NIFKP1, DUX4L47, SMCR8, TOR1AIP1, RP1-228H13.2, OR2T34, RPSAP37, CNOT2, GHRHR, TTC32, DMXL1, FBXO48, TJP3, KRTAP3-1, RP11-313J2.1, SLC6A4, FAR2P4, ZNF222, EEF1A1P26, BNIP3P37

Transcription factor: ZNF615 (zinc finger protein 615)
